REACTOME_METAL_ION_SLC_TRANSPORTERS
Mus musculus, MSigDB 2026.2.Mm, Reactome pathways

Metal ion SLC transporters

Exact source: R-MMU-425410

Members (42):
- Slc8b1 (solute carrier family 8 (sodium/lithium/calcium exchanger), member B1)
- Slc30a1 (solute carrier family 30 (zinc transporter), member 1)
- Slc41a1 (solute carrier family 41, member 1)
- Slc9a7 (solute carrier family 9 (sodium/hydrogen exchanger), member 7)
- Slc30a5 (solute carrier family 30 (zinc transporter), member 5)
- Slc39a2 (solute carrier family 39 (zinc transporter), member 2)
- Slc39a8 (solute carrier family 39 (metal ion transporter), member 8)
- Slc24a1 (solute carrier family 24 (sodium/potassium/calcium exchanger), member 1)
- Slc8a3 (solute carrier family 8 (sodium/calcium exchanger), member 3)
- Cp (ceruloplasmin)
- Slc39a7 (solute carrier family 39 (zinc transporter), member 7)
- Slc9a1 (solute carrier family 9 (sodium/hydrogen exchanger), member 1)
- Slc9a2 (solute carrier family 9 (sodium/hydrogen exchanger), member 2)
- Calm1 (calmodulin 1)
- Sri (sorcin)
- Slc39a14 (solute carrier family 39 (zinc transporter), member 14)
- Slc11a1 (solute carrier family 11 (proton-coupled divalent metal ion transporters), member 1)
- Slc31a1 (solute carrier family 31, member 1)
- Slc41a2 (solute carrier family 41, member 2)
- Slc9a5 (solute carrier family 9 (sodium/hydrogen exchanger), member 5)
- Slc24a5 (solute carrier family 24, member 5)
- Slc30a10 (solute carrier family 30, member 10)
- Heph (hephaestin)
- Slc9a6 (solute carrier family 9 (sodium/hydrogen exchanger), member 6)
- Slc39a3 (solute carrier family 39 (zinc transporter), member 3)
- Slc39a1 (solute carrier family 39 (zinc transporter), member 1)
- Slc8a2 (solute carrier family 8 (sodium/calcium exchanger), member 2)
- Calm3 (calmodulin 3)
- Slc9a4 (solute carrier family 9 (sodium/hydrogen exchanger), member 4)
- Slc40a1 (solute carrier family 40 (iron-regulated transporter), member 1)
- Calm2 (calmodulin 2)
- Slc9a9 (solute carrier family 9 (sodium/hydrogen exchanger), member 9)
- Slc24a4 (solute carrier family 24 (sodium/potassium/calcium exchanger), member 4)
- Slc24a3 (solute carrier family 24 (sodium/potassium/calcium exchanger), member 3)
- Slc39a6 (solute carrier family 39 (metal ion transporter), member 6)
- Slc39a4 (solute carrier family 39 (zinc transporter), member 4)
- Slc9a8 (solute carrier family 9 (sodium/hydrogen exchanger), member 8)
- Slc30a8 (solute carrier family 30 (zinc transporter), member 8)
- Slc8a1 (solute carrier family 8 (sodium/calcium exchanger), member 1)
- Slc24a2 (solute carrier family 24 (sodium/potassium/calcium exchanger), member 2)
- Slc11a2 (solute carrier family 11 (proton-coupled divalent metal ion transporters), member 2)
- Slc9a3 (solute carrier family 9 (sodium/hydrogen exchanger), member 3)
